flotillin complex
Mus musculus, Gene Ontology annotations

A protein complex that contains flotillin-1 and flotillin-2, and may contain associated proteins. Flotillins associate into membrane microdomains resembling caveolae.

Identifier: GO:0016600
Parent terms: is a plasma membrane protein complex; part of caveola
Aspect: cellular component
Evidence codes: IBA biological aspect of ancestor; IDA direct assay; IEA electronic annotation; ISO sequence orthology

Genes annotated directly (10):
- Cbl (Cbl proto-oncogene): part of, IDA PMID:11001060
- Cdh1 (cadherin 1): part of, IDA PMID:24046456; IBA; ISO
- Coro1c (coronin, actin binding protein 1C): part of, IDA PMID:25074804
- Ctnna1 (catenin alpha 1): part of, IDA PMID:24046456
- Ctnnb1 (catenin beta 1): part of, IDA PMID:24046456
- Ctnnd1 (catenin delta 1): part of, IDA PMID:24046456
- Flot1 (flotillin 1): part of, IDA PMID:11001060; IDA PMID:17600709; IDA PMID:24046456; IBA; 2 more
- Flot2 (flotillin 2): part of, IDA PMID:17600709; IDA PMID:24046456; IBA; ISO; 1 more
- Slc6a3 (solute carrier family 6 (neurotransmitter transporter, dopamine), member 3): part of, IEA; ISO
- Sorbs1 (sorbin and SH3 domain containing 1): part of, IDA PMID:11001060
